Organism: Danio rerio
Source: Gene Ontology annotations
Aspect: molecular function
Evidence codes: IBA biological aspect of ancestor; ISS sequence or structural similarity

Genes annotated directly (2):
- cnot1 (CCR4-NOT transcription complex, subunit 1): enables, ISS
- pagr1 (PAXIP1 associated glutamate-rich protein 1): enables, IBA

GO term: nuclear estrogen receptor binding
Binding to a nuclear estrogen receptor.
Identifier: GO:0030331
Parent terms: is a nuclear receptor binding
